# PMC6402526-aging-11-101823-s007.xlsx-up Young-Unnamed 8

Organism: Homo sapiens
Source: Enrichr library Rummagene signatures
Set type: gene sets mined from supplementary tables of open-access papers
Resource: https://rummagene.com/

Labelled up (1302):
MAGT1, CXCR3, HLA-DRB4, ROPN1L, MON1B, GGTLC1, RPLP1, CLEC4D, NDUFB7, NDUFB5, CXCR4, TMEM238, CFAP44, USP7, ALG13, CCRL2, FAU, PIAS2, PPIP5K1, CLIC3, PTRHD1, LTC4S, SOWAHC, FAM50A, TMEM256,
COX6B1, BCAR1, EIF4B, SVBP, ZNF780A, HERPUD1, NT5C3A, DNPEP, LCE1B, AKR1B1, CNPPD1, CIB1, SNAP47, DIP2A, RPAIN, SLCO4A1, UQCR11, PGP, MINDY1, SREK1IP1, ELOVL3, PCDH11Y, ZAP70, POLL, PPBP,
ATP5PO, COA5, CD37, UCN, CDC42BPG, MPC2, KRTAP10-5, PRDX5, IRF2BP1, TPM2, CALCOCO1, AMY1C, CTDNEP1, SLC24A2, VTI1A, SPCS3, KRTAP10-12, ITGB3BP, EBP, SLFN5, GGT1, RNF149, KDELR2, MYLK2, PECAM1,
RNASEH1, GLG1, IL5RA, SLC16A5, THBS4, RAB5C, XCL1, TMA7B, IGSF6, CSNK1D, CRLF3, NRG3, S100A10, CAST, CDK13, RPL34, CCR7, ATP11C, RPS27L, YY1AP1, CRIP1, KRTAP10-11, SLC24A4, SLC71A2, ERVFRD-1,
DNAJC15, SNX20, LSM14A, MEIS3P2, CDK7, ARCN1, RANBP2, SEZ6L2, ARMC10, MAPKAPK3, PLGRKT, NDUFA8, PGA4, PCDH11X, TNFSF13, ALDH1A3, MAPK14, EIF3E, LCE1C, MAPKAPK2, PHF19, NIPBL, BAD, OAZ1, TAGAP,
MOB1A, AP1S2, KIZ, TFB1M, NUDT16, ASPRV1, ZFP36, KIR2DS1, S100A8, FNDC1, KIR2DS5, ERAP1, KLC1, H4C6, ETHE1, IDH3B, HCST, MT2A, CTSV, KLRC4, CCL3L1, HCAR3, SULF2, CRB3, CD48,
RUNX1, SFXN4, GALR3, SRSF11, CLIC1, ARHGEF9, MAST4, TOMM5, RPP14, PAIP2, GSTM2, MTMR3, MRE11, PSG7, ABHD17C, CKLF, CXXC5, CELA1, NF2, NKAPD1, RP9, MRPL13, KCNK7, PTPRC, FOXJ3,
MEIS3P1, LDOC1, NOL4L, NUDT22, SF3B6, UBE2A, ERLIN1, NMB, UTP23, RNF141, LACTB, PPP2R2D, CLN8, RAB11A, CDKN1C, MAGOHB, SLC29A3, NAE1, MRPS11, NUCB2, SYNGR1, GLOD5, RBM41, TSTD1, CSF2RA,
PHACTR1, GPRC5D, AIFM3, HLA-DQB1, LSM10, MED21, ZCCHC10, FARP2, NR2C2AP, NUP37, PIP4P1, BLTP3B, PEDS1, DES, CHIC2, DCPS, ABCF2, MRPS18C, PREPL, GSTK1, UAP1L1, ZNF267, CEACAM7, IRAK4, NR1I3,
AGFG1, ZNF722, DLL1, ZSCAN18, NAPRT, TNRC6B, FURIN, GH2, HACD1, NDUFV1, PRXL2C, UTY, TCEAL8, MRGPRG, MKNK1, MEF2D, SCD, POLR1F, DGUOK, KLRC1, KIR3DL3, TMEM14DP, FSCN2, RPL39, NAA25,
SIAH1, HLA-DRB5, PCBP2, CCL18, SUPT20H, ZNF346, GSK3B, GOLGA5, PML, MZT1, KCNG3, MCM5, SLC44A1, TMOD2, DLG5, JUN, NPC2, RGS2, GIMAP8, ARIH2, KCNIP2, AMIGO3, PDS5A, ACYP2, PRKD3,
UBE2R2, BTNL9, CIAO2A, DNAI4, KRTAP10-6, LRRC37A3, TGOLN2, GLS2, TIGD5, ZNF735, PABIR2, STAT4, TMEM60, XRCC5, CAMKK2, ORC3, SLC46A3, SIRPB1, TMEM106C, RNF130, TMEM178A, CLEC7A, MCUB, TUBA8, KRTAP10-9,
HOXD11, RNF8, ATP5PF, KIR2DL3, CAPRIN1, PDCD7, TOB2, LRTOMT, CTC1, LGALS3, C1QB, BZW1, HNRNPCL2, NRSN2, DPP4, VGF, PUDP, APOBEC3B, OTUD1, TMEM268, PRLHR, EIF1AY, DMAC2L, TBC1D2B, TRPT1,
ZNF506, SCNM1, TXNDC9, RBM26, DCAF6, IRF7, CMC2, LILRB1, COTL1, PDCD6, CLDN15, TBC1D30, VDAC3, NDUFB3, PSMB6, YKT6, KRTAP10-1, TNNC1, CRYM, TNFSF4, MNAT1, NEU1, EIF4E2, POLR2B, CLTA,
SLC35B1, MRPS28, ATP6V1E1, CHMP3, GGT3P, DTNBP1, PGA3, NFKB1, KIR3DL2, HIBCH, CNST, RHOU, CYB5A, ENG, CCL3, HYI, DPY30, RMC1, RIC3, ZNF384, CD8B, AFTPH, TIMM21, NIBAN3, SGO2,
KRTAP10-3, BRME1, GPCPD1, RPS14, CEACAM6, CEACAM5, EIF1AX, DAD1, BCCIP, DPH3, CCL3L3, COX11, ACD, POLR2I, PRDX1, ARID1A, CLEC4E, CD74, CCNL2, PSME1, CD164, NOSIP, SAMD5, LILRA2, TOMT,
SEPTIN12, PUF60, SLC6A8, LAPTM4A, NSUN5, SH3BGRL3, SYS1, FAM162A, NBEAL1, KIR3DP1, RBM7, AAMDC, ZNF683, CEBPG, RGCC, CD79B, RNASE3, PDK3, ZSWIM7, TALDO1, HDAC5, CSF3R, RHOB, JPT1, NDUFS7,
GABPB1, GGTLC2, PHEX, COMMD3, NME1-NME2, NDUFS2, STAT5B, TYSND1, ABCF2-H2BK1, MAF, HOOK3, GABARAPL2, LAG3, UBA1, CYTH2, XCL2, STAT1, NDUFA13, CNTN2, LILRB2, BORA, SLCO3A1, IFI30, PRDX6, TCTN1,
VWA8, RNF166, MMADHC, RNF113A, EXOC1, LEAP2, KCNJ4, FNBP1, SPOCK2, ACSL4, DYNLL1, UBE2K, NCOA1, MTMR11, BZW2, TCEAL9, MAPKAPK5, HPGD, LAMP2, OR1A1, PPIB, NDEL1, TMEM14B, OST4, UQCRC2,
KLK1, PCNA, RBMS3, WIPF1, HSPA14, BOLA3, KIR2DL1, ZNF394, RPL10A, DDTL, INSIG1, ZSCAN2, CHPT1, NQO2, VPS9D1, PRELID1, MPHOSPH8, H2AC18, TMEM231, ERH, KCNK2, CD72, UBE2T, RASGRP2, ARL6IP4,
RABGGTB, TTLL4, H4C8, DYNC2LI1, PHF14, SAMD3, ARG1, RESF1, DYNLT3, STX8, ETNK1, NIT1, TLR5, KRTAP10-8, GNGT2, EIF4E3, C1QL4, SPTLC2, CCDC34, COPE, UPF2, LST1, GDAP2, DUSP7, NKAIN1,
LRRFIP1, MRPL21, NCR3, SNAP23, LMNB2, LYRM4, SEC14L2, GNB1, LGALS7, RNASEH2A, TTYH3, BCL2A1, LARP4, APOBEC3D, COA3, IFTAP, CST3, PYCARD, AMY1A, SLC25A35, HAUS3, H4C2, CBX3, MYL11, MCM6,
CST7, ZNF362, VCF1, RYBP, IREB2, PIGF, ZNF780B, FAM217B, NAXE, IFT27, AVPR1A, DDX59, SEC61B, SUOX, MOSPD3, H4C16, SEC14L1, FAM133B, CD163, PTPRJ, NAA20, ITGA2, APOBEC3F, ANKHD1-EIF4EBP3, PILRB,
BPNT1, SGO1, EIF2B3, CUTC, MRTO4, RIPOR2, KRTAP10-2, TPI1, LILRA5, BAG1, PLAC8, LYNX1, HERC4, TIMP2, BID, SMIM8, USP12, FAM229B, PPFIA2, DRC2, TNFSF10, RSBN1, TMEM14EP, MFF, PAF1,
PLBD1, SGCE, BAP1, NAA38, OMP, METTL17, NFU1, ZNF12, CASTOR1, CSH1, WDR4, NACA, ZNRF2, RBBP4, MTMR1, PCOLCE, COX8A, NOAZFP, HUS1, CD53, HAS1, DUSP22, RBBP6, SMIM1, CTLA4,
MICOS10, TCAF2C, PSMD8, ELF1, LRRC37A, TMEM230, ASAH1, CSHL1, GSTO1, ACSM3, GSTM4, ATP2C1, RNASE2, SMYD2, MS4A7, ACTL10, APRT, SDHC, SELENOS, KATNA1, FANCA, PLCL2, NRP1, TRIM32, NENF,
SUSD4, SVIP, HLA-DRB3, NHLRC1, BCL7C, G0S2, RHCE, RO60, BBIP1, KIR2DL4, HNRNPCL4, DERA, DEF8, PSG8, UQCC6, MT1X, METTL5, LAMC3, RUFY1, OAS1, IKZF1, GNAS, UBN1, OSTC, TSR3,
IDS, UTS2, TBC1D19, TNFSF12, ADO, XPOT, EID3, RNF44, IDH3G, TBCB, CWC27, DDX42, UXT, HMGN3, GNAI1, CD63, TATDN2, GMPS, PTPMT1, DPH3P1, LRRC37A2, DRAP1, PDCD2, COX5A, KRTAP10-10,
ANGPTL7, PEDS1-UBE2V1, CLEC2D, REEP3, SHISA8, PINLYP, KIR2DS3, METTL3, PIEZO2, MAP2K2, HSPA8, BTG2, RPL36, GCDH, TMA7, LCE1E, UBFD1, UBC, SUGP2, LIN7A, H1-2, HAPLN2, DNAJC3, P2RY10, DGKA,
H4C3, CNKSR3, CEACAM1, TPGS1, ATAT1, TTYH2, PACS2, LIMS2, HNRNPC, LGALS1, RBX1, PSMB3, PPP1R7, LEPROTL1, TBX5, BLZF1, CDC123, ALKBH3, NUP153, HAUS2, NSMCE1, RWDD1, STX4, CCDC157, RORA,
ABTB1, ISCU, DYNC2I2, RXRA, RAB4A, KLF8, MDFIC, TRAF1, ERCC2, ANKS1B, CHCHD7, MRPL55, FGD4, AIF1, TUBG1, CNPY2, OMA1, LAMTOR2, ALDH1A1, MICAL3, ATP8B2, NDUFB10, CHST2, AMY2B, DUSP28,
GH1, ING4, CDS2, SLC23A1, LRRC8D, COPS4, LILRA6, PACS1, PSG1, PTPN6, WDR62, OR1A2, THOC6, TRIM17, EAF2, TADA3, SMDT1, PPP3R1, UBAP1L, NBN, KIR3DS1, GPS2, FANCD2, TIMP1, H4C1,
KIR3DL1, CSH2, COMMD9, ADAMTS3, PARN, LGALS7B, ITGB1BP1, GNG5, CIRBP, FBXL15, GIT2, PPIL3, AXL, MOGS, MBD1, WLS, NDUFV3, MEIS3, PSG9, PCED1B, HAPSTR1, SPAG8, ANAPC11, VGLL2, RPL21,
ZUP1, PITPNA, S100A4, PSG3, ATL2, HAUS1, CWC25, PDXK, CCDC180, STRA6, NCF4, CENPK, SSBP1, MAP4K5, COX7C, ARL5A, ZRANB2, HBD, MYCN, BTG1, TCAF1, NME1, ACKR3, PPP2R5C, CASP6,
CASP1, TMEM192, MAP3K4, POLR3C, H4C4, USP10, MT3, ZNF679, HSCB, LY6G5B, TXN2, PNKD, GNG5B, KIR2DL5A, AZI2, HPS1, PRP4K, MRPL49, EDF1, ANKHD1, FDX1, SLC12A8, OCIAD2, ARMCX3, EIF4EBP2,
ARID4A, KRTAP10-4, VIM, CIRSR, NME7, ZNF24, SRSF7, GTF2H5, IL1B, SRRM1, CAPZB, MAP4K4, NUDC, U2AF1, VRK1, JMJD4, SOD2, ACBD5, PEX10, REEP5, ADGRF3, TMEM147, PLAUR, AMY1B, HNRNPCL1,
LYRM1, RUNX2, TSPO, TMEM14C, GTF3A, DTWD1, CARS1, RSRP1, CACNA1D, CTSW, SNU13, RPL3, PSMG1, HIGD2A, FASTKD5, TPM1, BET1, TSSK4, DGCR8, FKBP1C, PYHIN1, NAA10, LILRA1, SFI1, TSPAN15,
NDUFA7, SLC14A1, RXFP3, HOXA10, HSPB7, CRKL, KIR2DS4, CCDC167, ABCF1, DENND2A, WNT6, NRDE2, GABRA1, RBM4B, STK17B, KCNE3, ZNF729, VWA5B1, TNFSF12-TNFSF13, H4C13, ISG15, UAP1, SLC25A36, OGG1, RHOH,
RPL8, FAAP20, LRRC37B, KIR2DL2, FKBP6, PHYKPL, GRHL1, CCND1, GPRIN1, SHTN1, SDHAF4, OXA1L, PPA2, PHF20L1, SRP19, HDAC8, CRISP1, EFCAB11, USE1, SIRPG, DEK, MPPE1, DYNC2I1, OSTF1, BHLHA15,
HLA-DQB2, H2AZ2, OLA1, ZMYM5, CTSL, ACAP1, NDUFB2, CYLD, KBTBD2, ZNF317, PHPT1, SKA2, GNG11, RPS6KA5, FARS2, PLEKHG2, KRTCAP3, PEX16, PLAAT3, NIT2, EQTN, NDUFAF2, KIR2DP1, ADSL, TRIM71,
CPB2, FBXO25, NME2P1, AMY2A, SNCA, NDUFA2, ERCC1, REV1, MYBBP1A, UQCR10, USF3, MR1, ANKRD37, DUSP16, BCKDK, TKTL1, AMT, MRPL11, NMRK1, PDE6C, CTU2, POLR1D, UFD1, ATF7, KCP,
ECI1, PDAP1, TMOD3, PANK1, NTN4, SLC34A2, PSG6, EPSTI1, HIGD2B, ZNF486, ZNF91, ERGIC3, AMZ2, EIF1, DPH2, ALDOB, STMP1, FAM185A, NEMP2, COLEC12, HLA-DRB1, DDT, RAC2, CHCHD5, ARHGAP45,
KLHL7, CYFIP2, FAM133A, AHCYL2, ZNF467, BUB3, SRSF10, HNRNPD, OR1B1, RCOR3, EIF4A2, MNDA, CLEC10A, MEGF9, POLR1C, NCKAP1L, SIVA1, SENP7, PGA5, ASF1A, COQ2, GGT2P, PNO1, ADGRG7, HIGD1B,
LXN, L3HYPDH, SNRPD2, PMPCA, HNRNPA3, NAAA, PIGL, GGNBP2, DDIAS, PRAM1, PSG4, HCK, HSD17B10, CAPNS1, POGZ, RPAP2, CSNK2B, TSPYL5, PADI1, PDCD6IP, KRT75, MAX, ATRAID, ANAPC7, PTGR1,
NSUN5P2, TAOK1, NOP14, PPP4R2, HBB, ABHD12, HCAR2, ZNF99, NKG7, GOPC, GLA, EID2B, DOCK11, NPM1, TAF9, SCO2, GP6, GGTLC3, APOBEC3G, ARPC1B, TARBP2, PWP1, PLPP5, S100A13, CTSC,
EIF3G, EVPL, SELENOK, SLC26A11, ZNF511, PFDN5, BUD31, MS4A14, KLF6, PHOSPHO1, RNF103-CHMP3, SUMO1, GRTP1, PSMB4, AP1M1, LILRB5, IL16, SERBP1, ZNF385A, KLRG1, SFN, PLCG2, SARNP, COBL, TPRKB,
TADA2A, PTPRS, PRKAR1B, PPP1R16A, SULT4A1, RPL23A, PLEKHA3, USP1, TNS4, TRIM33, APOBEC3H, CDK10, GLIPR2, H4C12, NPB, H4C5, H4C14, TATDN3, TOMM6, DOK3, LILRA3, MGST2, FAM216A, LY96, SP110,
ANKRD9, SKIC2, ADD2, NSA2, DYNLT2B, CUL4A, MYB, IFFO2, GON4L, KIR2DL5B, MED8, TCAF2, EXOSC1, UBXN6, SNRPE, AMIGO2, NMI, IL1RN, INPPL1, ARRDC1, RBIS, NDUFAF5, CHMP5, NLRP6, PIWIL1,
LUC7L, CENPN, JAKMIP1, PLAAT1, DNAJC4, KCNB2, FRMD5, SEPTIN10, SOD1, SAP30L, ABRACL, MMAB, CENPW, TBXAS1, SLC23A3, WDR45, ATE1, DEFB123, TM7SF3, C8G, TMED5, KIAA2013, MSRA, ZNF208, CPVL,
OR2B6, TXN, PRDX2, MCTS1, NR6A1, KCNV2, NFKBIZ, ZNF107, PFDN2, OPN4, RPS16, UBE2D2, PPP2R3C, CRY1, FAS, COMMD5, FKBP1A, UBXN2B, DENR, HSD3B7, LSM5, DDX24, GTPBP1, H4C11, TSFM,
CYB561D1, ZFAND2A, SYTL2, ARL6IP1, SNN, EMILIN1, HECA, RBMX2, ARHGAP15, CFLAR, FOXD2, N4BP2L1, H2AC19, MCTP1, TFDP2, ANO4, PSMD2, H4C9, STXBP3, RAB34, RAP1GDS1, KIR2DS2, H4C15, WIPI2, ARID3B,
NME2, UBA52, HAX1, BRI3, LYNX1-SLURP2, ZNF880, ATG3, EPM2AIP1, CBR1, LILRA4, NDUFS5, AKIRIN2, SUN1, IMPDH1, PHF10, TMLHE, ZCRB1, ARMCX5, ATP6V1D, PSPC1, CD8B2, MRPL54, LDLRAD4, P2RY2, PGC,
TXNDC2, RHD

Study: PMC6402526
